# Beta ionocyte, Skin

Organism: Xenopus laevis
Source: singleCellBase
Tissue: Skin

Markers, PMID 31097661 (1):
slc4a9.L

Papers: Identification of a regeneration-organizing cell in the Xenopus tail
